Gene set: GOBP_NON_LYTIC_VIRAL_RELEASE
Species: Mus musculus
Database: MSigDB 2026.2.Mm, GO biological process
Description: non-lytic viral release
Exact source: GO:0046753

Members (12):
- Chmp2b (charged multivesicular body protein 2B)
- Chmp4c (charged multivesicular body protein 4C)
- Vps4b (vacuolar protein sorting 4B)
- Chmp7 (charged multivesicular body protein 7)
- Vps4a (vacuolar protein sorting 4A)
- Chmp1a (charged multivesicular body protein 1A)
- Chmp5 (charged multivesicular body protein 5)
- Arl8b (ADP-ribosylation factor-like 8B)
- Chmp1b (charged multivesicular body protein 1B)
- Chmp6 (charged multivesicular body protein 6)
- Chmp2a (charged multivesicular body protein 2A)
- Chmp3 (charged multivesicular body protein 3)
